GOBP_NEGATIVE_REGULATION_OF_REPRODUCTIVE_PROCESS
Homo sapiens, MSigDB 2026.2.Hs, GO biological process

negative regulation of reproductive process

Exact source: GO:2000242

Members (46):
- RAD1 (RAD1 checkpoint DNA exonuclease)
- ZWINT (ZW10 interacting kinetochore protein)
- NKX3-1 (NK3 homeobox 1)
- ZP1 (zona pellucida glycoprotein 1)
- SEMG2 (semenogelin 2)
- SEMG1 (semenogelin 1)
- TTK (TTK protein kinase)
- FBXO43 (F-box protein 43)
- MYH9 (myosin heavy chain 9)
- PLAT (plasminogen activator, tissue type)
- MOS (MOS proto-oncogene, serine/threonine kinase)
- EPPIN (epididymal peptidase inhibitor)
- IGF1 (insulin like growth factor 1)
- SPINK13 (serine peptidase inhibitor Kazal type 13)
- SULF1 (sulfatase 1)
- ZP4 (zona pellucida glycoprotein 4)
- NLRP5 (NLR family pyrin domain containing 5)
- NR5A1 (nuclear receptor subfamily 5 group A member 1)
- ARHGDIB (Rho GDP dissociation inhibitor beta)
- PAEP (progestagen associated endometrial protein)
- NANOS2 (nanos C2HC-type zinc finger 2)
- DUSP1 (dual specificity phosphatase 1)
- CHFR (checkpoint with forkhead and ring finger domains)
- GJA1 (gap junction protein alpha 1)
- HORMAD2 (HORMA domain containing 2)
- HORMAD1 (HORMA domain containing 1)
- ASTL (astacin like metalloendopeptidase)
- ACVR1C (activin A receptor type 1C)
- TIMP1 (TIMP metallopeptidase inhibitor 1)
- WEE2 (WEE2 oocyte meiosis inhibiting kinase)
- DMRT1 (doublesex and mab-3 related transcription factor 1)
- FBXO5 (F-box protein 5)
- WT1 (WT1 transcription factor)
- PKMYT1 (protein kinase, membrane associated tyrosine/threonine 1)
- ZP2 (zona pellucida glycoprotein 2)
- STK35 (serine/threonine kinase 35)
- PDIK1L (PDLIM1 interacting kinase 1 like)
- NODAL (nodal growth differentiation factor)
- ZFPM2 (zinc finger protein, FOG family member 2)
- WNT4 (Wnt family member 4)
- MIR15B (microRNA 15b)
- CALR (calreticulin)
- ZP3 (zona pellucida glycoprotein 3)
- MIR16-1 (microRNA 16-1)
- NPPC (natriuretic peptide C)
- TRIP13 (thyroid hormone receptor interactor 13)
